Phenotype: Brachioradialis hyporeflexia
Species: Homo sapiens
Database: Human Phenotype Ontology gene annotations
Description: Reduced intensity of the brachioradialis tendon reflex.
Identifier: HP:0033202
Parent terms: is a Hyporeflexia of upper limbs

Genes with this phenotype in their diseases (1):
- HSPB8 (heat shock protein family B (small) member 8): myopathy, myofibrillar, 13, with rimmed vacuoles (OMIM:621078, 1/1)
